Compounds and their targets, Probes & Drugs
Organism: Homo sapiens

ALT-PG3: EPHX2 (biochemical pActivity 9.3); TRIREDRAFT_53220 (cellular pActivity 9.25)
PD217243: EPHX2 (biochemical pActivity 9.31)
CHEMBL2392692: EPHX2 (biochemical pActivity 9.3; cellular pActivity 8.52)
CAY10640: EPHX2 (biochemical pActivity 9.4)
AU1235: EPHX2 (biochemical pActivity 9.4; cellular pActivity 9.4)
PD242811: EPHX2 (cellular pActivity 4.54)
PD241812: EPHX2 (cellular pActivity 4.82)
PD217631: EPHX2 (cellular pActivity 5.13)
PD217345: EPHX2 (cellular pActivity 5.2)
N-[(CYCLOHEXYLAMINO)CARBONYL]GLYCINE: EPHX2 (inhibitor)
lemuplamor: EPHX2 (inhibitor)
EC5026: EPHX2 (inhibitor; biochemical pActivity 10.3)
compound G1 [PMID: 36689364]: EPHX2 (inhibitor; biochemical pActivity 10.3)
PD004597: EPHX2 (inhibitor; biochemical pActivity 4.44)
N-Cyclohexylurea-N'-hexanoic acid: EPHX2 (inhibitor; biochemical pActivity 4.62)
PF 750: EPHX2 (inhibitor; biochemical pActivity 6.32); FAAH (inhibitor; covalent; biochemical pActivity 7.8; cellular pActivity 8.34)
N-Cyclohexyl-N'-Decylurea: EPHX2 (inhibitor; biochemical pActivity 6.85); EPHX1 (biochemical pActivity 7.0)
SWE101: EPHX2 (inhibitor; biochemical pActivity 6.88); PTGS1 (inhibitor; biochemical pActivity 5.92); PTGS2 (inhibitor; biochemical pActivity 6.38; cellular pActivity 6.38)
GSK2256294: EPHX2 (inhibitor; biochemical pActivity 6.96; cellular pActivity 8.4; drug target)
AR-9281: EPHX2 (inhibitor; biochemical pActivity 8.12; cellular pActivity 7.67; drug target); EPHX1 (biochemical pActivity 7.84)
dual sEH/FAAH inhibitor 11: EPHX2 (inhibitor; biochemical pActivity 8.3); FAAH (inhibitor; biochemical pActivity 7.76)
MPPA: EPHX2 (inhibitor; biochemical pActivity 8.68)
inhibitor M9 [PMID: 38236416]: EPHX2 (inhibitor; biochemical pActivity 8.7); HDAC6 (inhibitor; biochemical pActivity 8.3); HDAC3 (inhibitor; biochemical pActivity 7.31)
CIBINETIDE: EPOR (agonist); CSF2RB (agonist; drug target)
HALOFUGINONE: EPRS1 (modulator)
PD233599: ERAP1 (biochemical pActivity 5.14)
ERAP1-IN-1: ERAP1 (biochemical pActivity 5.28; cellular pActivity 5.4)
PD148024: ERAP1 (biochemical pActivity 5.32)
Esculin Hydrate: ERAP1 (biochemical pActivity 5.65)
PMID23916253C17: ERAP1 (inhibitor; biochemical pActivity 5.59; cellular pActivity 5.58); LNPEP (inhibitor; biochemical pActivity 5.22; cellular pActivity 5.22); ERAP2 (inhibitor; biochemical pActivity 5.05; cellular pActivity 5.05)
PU3: ERBB2 (biochemical pActivity 4.4; cellular pActivity 4.4); HSP90AA1 (biochemical pActivity 5.5); HSP90AB1 (biochemical pActivity 5.5)
PD138963: ERBB2 (biochemical pActivity 4.54); BOTA (covalent)
GW272142A: ERBB2 (biochemical pActivity 4.57)
PD134676: ERBB2 (biochemical pActivity 5.22); EGFR (biochemical pActivity 9.52)
PD084982: ERBB2 (biochemical pActivity 5.56); EGFR (cellular pActivity 7.16)
PD134623: ERBB2 (biochemical pActivity 6.05); EGFR (biochemical pActivity 8.52)
PD080937: ERBB2 (biochemical pActivity 6.15); EGFR (biochemical pActivity 8.0)
PD082247: ERBB2 (biochemical pActivity 6.2); EGFR (biochemical pActivity 7.54)
PD139026: ERBB2 (biochemical pActivity 6.49); EGFR (covalent; biochemical pActivity 6.34); KCNH2 (covalent)
PD083516: ERBB2 (biochemical pActivity 6.54); EGFR (biochemical pActivity 8.4; cellular pActivity 7.38)
